Organism: Rattus norvegicus
Source: Gene Ontology annotations
Aspect: biological process
Evidence codes: IDA direct assay

Genes annotated directly (1):
- Adrb2 (adrenoceptor beta 2): involved in, IDA PMID:19133992

GO term: positive regulation of the force of heart contraction by epinephrine
The process in which the secretion of epinephrine into the bloodstream or released from nerve endings modulates the force of heart muscle contraction.
Identifier: GO:0003059
Synonyms: adrenaline cardiac inotropy; adrenaline regulation of the strength of heart muscle contraction; epinephrine cardiac inotropy; increased force of heart contraction by epinephrine
Parent terms: is a positive regulation of the force of heart contraction by chemical signal; part of positive regulation of the force of heart contraction by epinephrine-norepinephrine
